# G alpha (q) signalling events

Organism: Homo sapiens
Source: miEAA, miRPathDB Reactome mature

microRNAs (8):
hsa-miR-126-3p, hsa-miR-1268a, hsa-miR-1268b, hsa-miR-433-3p, hsa-miR-451a, hsa-miR-4643, hsa-miR-585-3p, hsa-miR-9-3p
